Organism: Drosophila melanogaster
Source: Gene Ontology annotations
Aspect: biological process
Evidence codes: IMP mutant phenotype

Genes annotated directly (10):
- Nab2 (Nuclear polyadenosine RNA-binding 2): involved in, IMP PMID:24671764; IMP PMID:28793261
- B52 (B52): involved in, IMP PMID:25414008
- x16 (x16 splicing factor): involved in, IMP PMID:25414008
- Fmr1 (Fragile X messenger ribonucleoprotein 1): involved in, IMP PMID:28793261
- Rsf1 (Repressor splicing factor 1): involved in, IMP PMID:25414008
- Srp54 (Splicing regulatory protein 54): involved in, IMP PMID:25414008
- SF2 (Splicing factor 2): involved in, IMP PMID:25414008
- SC35 (SR family splicing factor SC35): involved in, IMP PMID:25414008
- Rbp1 (RNA-binding protein 1): involved in, IMP PMID:25414008
- Rbp1-like (Rbp1-like): involved in, IMP PMID:25414008

Further genes annotated to more specific terms (1):
- elav (embryonic lethal abnormal vision)

GO term: regulation of mRNA 3'-end processing
Any process that modulates the frequency, rate or extent of mRNA 3'-end processing, any process involved in forming the mature 3' end of an mRNA molecule.
Identifier: GO:0031440
Parent terms: is a regulation of mRNA processing
Regulates: regulates mRNA 3'-end processing
Child terms with annotated genes: negative regulation of mRNA 3'-end processing (1)
